# Heterotaxia autosomal dominant type

Organism: Homo sapiens
Source: Enrichr library Rare Diseases AutoRIF ARCHS4 Predictions
Set type: genes associated with a disease
Resource: https://amp.pharm.mssm.edu/geneshot/

Genes (200):
ABCA9, ABCC9, AC000367.1, AC008072.1, ACER1, ACTR3C, ADAMTS2, ADGRG2, ADIPOQ, AP4S1, AQP2, AQP7, ARHGAP1, ARHGAP28, ARPIN, ASPA, ATP10B, ATP1A4, BTNL9, C3orf85, C5AR2, C8orf34, CA5A, CABP4, CACNA1D,
CACNB2, CALHM5, CCDC13, CCDC169, CCDC198, CCDC80, CD300LG, CDC27P3, CDC50B, CDH16, CDKL5, CFAP97D1, CHGB, CIDEC, CLCNKA, CLMP, COL5A2, CPE, CYB5R5, CYP2AC1P, CYS1, CYSTM1, DDR2, DEPP1, DIS3L,
EPPIN, FAM221A, FAM47E, FAP, FBN1, FERMT2, FKBP9, FMO1, FOXL2NB, FSTL1, FXYD2, FZD4, GABPB2, GALR1, GCG, GK5, GLB1L3, GLT8D2, GNRHR2, GPX3, GSTO2, GSTT4, GTF2IP7, HCAR1, HERC2P5,
HERC2P8, HNF1B, HTN1, ITGA11, IZUMO2, KANK2, KCNC4, KCNE4, KCNJ1, KCNK3, KLHL33, LCLAT1, LDHAL6CP, LEP, LHFPL5, LRRC36, LRRC57, MARVELD2, MCF2L2, MEOX2, MIOX, MIXL1, MOGAT3, MORN3, MPV17L,
MSRB3, MXRA7, NANOG, NODAL, NPFFR1, NR5A2, OLA1P3, OPA3, OPRD1, OR2B2, OR2B6, OR4C2P, OR7D2, PALMD, PARVA, PCDHA9, PCSK2, PDE6A, PIGUP1, PKD1L2, PLEKHA1, PLIN1, PLIN5, PRKG1, PRR19,
PRR23C, PRXL2C, PTGER3, PTGR2, PTPN3, QPCT, RAB3B, RIC3, RIN2, RP11-153M7.3, RP11-169L17.3, RP11-180I4.1, RP11-257K9.8, RP11-260N14.1, RP11-286N22.8, RP11-307A17.2, RP11-32B5.1, RP11-455G16.1, RP11-566K19.12, RP11-568K15.1, RP11-583F2.1, RP5-1000K24.2, RPL23P2, RPL9P5, SCG5,
SCGN, SEC22B, SIM1, SLC12A1, SLC14A2, SLC16A12, SLC16A7, SLC19A3, SLC19A4P, SLC22A2, SLC25A16, SLC29A4, SLC30A8, SLC33A1, SLC34A1, SLC36A2, SLC9A4, SLIT3, SMIM31, SPACA6, STRN3, TCF23, TERB1, TFAP4, TM4SF4,
TMEM192, TMEM213, TMEM236, TRARG1, TRIM73, TRMT9B, TTR, TVP23B, UGGT2, UMOD, USHBP1, VENTX, VSTM4, VWA5B1, WTIP, YWHAQP5, ZBTB8B, ZNF264, ZNF665, ZNF70, ZNF716, ZNF790, ZNF793, ZNF969P, ZNF99
